FOSL1 (FOS like 1, AP-1 transcription factor subunit)
Homo sapiens, ChEA3 tissue library, fibroblast

Content: genes co-expressed with the factor in samples of this tissue

Co-expressed genes (300):
TUBB4B, SMTN, TUBA1C, TUBB6, PXN, DRAP1, TNFRSF12A, COTL1, ARHGDIA, RANGAP1, ARHGAP22, MAP2K3, H2AX, TYMS, SHCBP1, IQGAP3, TCF19, CCDC86, SF3B4, CCDC85B, GTSE1, CDCA8, SPRY2, PLK1, MGLL,
CDCA3, TACC3, ATAD3A, PSMD2, POC1A, STX1A, CDC20, PHF19, PKMYT1, MSN, SRM, CSPG4, PRC1, ADGRE5, PPP1R18, YWHAH, EIF5A, KIFC1, PPP1R14B, EHD1, TAGLN2, PFN1, CEP55, RACGAP1, GAS2L1,
MARCHF4, FGF5, CORO1C, RIPOR1, CAPN2, RPS6KA4, LRRC8C, ABLIM3, ZYX, SIPA1L3, PFKP, NCEH1, BCAR3, GRWD1, MT2A, ID1, CENPO, TUBA1B, LRRC59, TPM3, MED15, BOP1, MEAK7, RIN1, RBM14,
ELK3, EFHD2, DNMT1, TPX2, TFDP1, RGMB, ELF4, SPHK1, DDX39A, ITGA5, RRS1, HGS, PLAUR, FOXC2, REEP4, SLC38A12, CDC37, RAD23A, TUBG1, KCNMA1, ANPEP, KIF18B, INF2, POLA2, PIMREG,
PITRM1, TEDC1, FAM180A, PAK4, SACK1D, MTCL2, SZRD1, NUP62, TROAP, TRNP1, CS, SUV39H1, TUBB, APOBEC3B, RASSF1, PPP1R15A, CDC25B, HOMER3, KLF16, SACK1G, CDCA5, LMNA, FEN1, USP36, WDR62,
HJURP, RAVER1, PRKACA, E2F7, MKI67, TRIP13, ACTG1, ACTN4, CDCA4, CANT1, ELOVL1, WNT5B, KIFC3, PPP5C, RRM2, RAB1B, WDR1, C11orf68, CCND3, KLF6, MICALL1, TOR4A, ADISSP, CAP1, CENPT,
RNF26, ITPRIP, DTYMK, CKAP2L, VIM, HMGA1P1, HMGA1, NT5E, PIEZO1, UBE2C, SLC7A1, RBM42, ACTN1, DLGAP4, FAM167A, SERPINE1, SSTR1, FN3KRP, DYNC2I2, SEMA7A, FKBP1A, RNF126, NAV2, CNTROB, NCAPH,
EHD4, AUP1, ERLIN1, HYI, UAP1, CPNE7, MYBL1, PSRC1, PLP2, MYLK2, TPM4, UHRF1, PA2G4, LMF2, BCAR1, RAB35, RALY, ANKRD52, RAB5C, FOXL1, MAP7D1, FXYD5, EPHA2, CLIC1, EMP3,
DNMBP, PSMC3IP, MYO9B, NUF2, MYPN, PSMC3, CCNA2, ITPR3, PRR11, DIAPH1, ANLN, SH3BP5L, ASF1B, ZWINT, SRRT, TK1, AATF, RASA3, CSNK1D, CAVIN1, PBK, NUDC, CDKN2C, ERF, PCBP1,
TBC1D10B, PPP6R1, CREB3L2, CTPS1, PTGS1, KIF2C, TELO2, RELT, VEGFC, CDK2, FUS, NIBAN2, LMNB2, UBE2I, FZR1, SERPINB8, SMAP2, INSC, DCLRE1B, CTDNEP1, RIC8A, SF1, AURKB, HPCAL1, TRIOBP,
IRAK1, GNAI2, GNB2, TMEM109, EMP1, NCAPG2, FOXM1, GMPPB, PAQR4, ENTPD6, XYLT1, TBX3, TICAM1, MEPCE, TRAM2, SERTAD2, PPARD, TRMT61A, SPOCD1, ABL2, LRFN4, CHMP1A, RP11-343C2.11, KIF20A, ODF2,
TOX2, CCDC124, MRPL12, INCENP, THOP1, NSD2, REXO1, RELA, SPAG5, PEA15, PRXL2B, SGTA, VARS1, TEX14BP, SCARA3, POM121C, BCL7B, MELK, U2AF2, TRMU, PNP, IER2, NHERF2, PRELID1, NPLOC4
